# isotype switching

Organism: Bos taurus
Source: Gene Ontology annotations
Aspect: biological process
Evidence codes: IEA electronic annotation; ISS sequence or structural similarity

The switching of activated B cells from IgM biosynthesis to biosynthesis of other isotypes of immunoglobulin, accomplished through a recombination process involving an intrachromosomal deletion involving switch regions that reside 5' of each constant region gene segment in the immunoglobulin heavy chain locus.

Genes annotated directly (6):
- BATF (basic leucine zipper ATF-like transcription factor): involved in, ISS
- EXOSC3 (exosome component 3): involved in, IEA
- NBN (nibrin): involved in, IEA
- NFKBIZ (NFKB inhibitor zeta): involved in, IEA
- RNF168 (ring finger protein 168): involved in, ISS
- RNF8 (ring finger protein 8): involved in, ISS

Identifier: GO:0045190
Synonyms: class switch recombination; class switching; isotype switch recombination
Parent terms: is a somatic recombination of immunoglobulin genes involved in immune response; is a B cell activation involved in immune response
